Organism: Homo sapiens
Source: Enrichr library Jensen COMPARTMENTS
Set type: proteins located in a subcellular compartment
Resource: http://compartments.jensenlab.org/

Genes (19):
- PIK3CD (phosphatidylinositol-4,5-bisphosphate 3-kinase catalytic subunit delta)
- S100A13 (S100 calcium binding protein A13)
- SNAP23 (synaptosome associated protein 23)
- PIK3CG (phosphatidylinositol-4,5-bisphosphate 3-kinase catalytic subunit gamma)
- CXCR2 (C-X-C motif chemokine receptor 2)
- CPLX2 (complexin 2)
- ANXA1 (annexin A1)
- PLA2G3 (phospholipase A2 group III)
- SRGN (serglycin)
- MRGPRX2 (MAS related GPR family member X2)
- LAT (linker for activation of T cells)
- AKR1B1 (aldo-keto reductase family 1 member B)
- LAT2 (linker for activation of T cells family member 2)
- LYN (LYN proto-oncogene, Src family tyrosine kinase)
- CHGA (chromogranin A)
- NPPA (natriuretic peptide A)
- KIT (KIT proto-oncogene, receptor tyrosine kinase)
- NR4A3 (nuclear receptor subfamily 4 group A member 3)
- BTK (Bruton tyrosine kinase)

Gene set: Mast cell granule
